Set: COPS6
Organism: Homo sapiens
Source: Harmonizome dataset Hub Proteins Protein-Protein Interactions
Set type: hub protein
Association: protein-hub protein associations from aggregated protein-protein interaction data
Measurement: association by data aggregation
COP9 signalosome subunit 6. The protein encoded by this gene is one of the eight subunits of COP9 signalosome, a highly conserved protein complex that functions as an important regulator in multiple signaling pathways. The structure and function of COP9 signalosome is similar to that of the 19S regulatory particle of 26S proteasome. COP9 signalosome has been shown to interact with SCF-type E3 ubiquitin ligases and act as a positive regulator of E3 ubiquitin ligases. This protein belongs to translation initiation factor 3 (eIF3) superfamily. It is involved in the regulation of cell cycle and likely to be a cellular cofactor for HIV-1 accessory gene product Vpr. [provided by RefSeq, Jul 2008] (NCBI Entrez Gene Database, 10980)
Link: http://www.ncbi.nlm.nih.gov/gene/10980

Genes (129):
- COPS9 (COP9 signalosome subunit 9)
- PAFAH1B3 (platelet activating factor acetylhydrolase 1b catalytic subunit 3)
- SAT1 (spermidine/spermine N1-acetyltransferase 1)
- ROGDI (rogdi atypical leucine zipper)
- LPL (lipoprotein lipase)
- CLPB (ClpB family mitochondrial disaggregase)
- VIM (vimentin)
- SKP2 (S-phase kinase associated protein 2)
- EP300 (EP300 lysine acetyltransferase)
- TP53 (tumor protein p53)
- RFC5 (replication factor C subunit 5)
- TRIB3 (tribbles pseudokinase 3)
- C1orf174 (chromosome 1 open reading frame 174)
- KLHL13 (kelch like family member 13)
- PFKL (phosphofructokinase, liver type)
- DCAF1 (DDB1 and CUL4 associated factor 1)
- SMN1 (survival of motor neuron 1, telomeric)
- QTRT1 (queuine tRNA-ribosyltransferase catalytic subunit 1)
- CRBN (cereblon)
- CASP7 (caspase 7)
- FEM1B (fem-1 homolog B)
- CUL4B (cullin 4B)
- EDN1 (endothelin 1)
- STK40 (serine/threonine kinase 40)
- COX5A (cytochrome c oxidase subunit 5A)
- STX5 (syntaxin 5)
- COPS2 (COP9 signalosome subunit 2)
- SLC2A1 (solute carrier family 2 member 1)
- KLHL8 (kelch like family member 8)
- DDB2 (damage specific DNA binding protein 2)
- RBX1 (ring-box 1)
- CUL5 (cullin 5)
- EIF3E (eukaryotic translation initiation factor 3 subunit E)
- PMF1 (polyamine modulated factor 1)
- RAB27A (RAB27A, member RAS oncogene family)
- NOD2 (nucleotide binding oligomerization domain containing 2)
- KLHL24 (kelch like family member 24)
- TK1 (thymidine kinase 1)
- GPS1 (G protein pathway suppressor 1)
- DDB1 (damage specific DNA binding protein 1)
- ZNF24 (zinc finger protein 24)
- CASP8 (caspase 8)
- FBXO22 (F-box protein 22)
- C4orf17 (chromosome 4 open reading frame 17)
- NR3C1 (nuclear receptor subfamily 3 group C member 1)
- KLHL15 (kelch like family member 15)
- NOD1 (nucleotide binding oligomerization domain containing 1)
- HMOX2 (heme oxygenase 2)
- ERH (ERH mRNA splicing and mitosis factor)
- COPS8 (COP9 signalosome subunit 8)
- PSAP (prosaposin)
- SULT1E1 (sulfotransferase family 1E member 1)
- EMD (emerin)
- SERPINB9 (serpin family B member 9)
- COPS7B (COP9 signalosome subunit 7B)
- DDA1 (DET1 and DDB1 associated 1)
- MIF (macrophage migration inhibitory factor)
- CUL4A (cullin 4A)
- PAEP (progestagen associated endometrial protein)
- TRDMT1 (tRNA aspartic acid methyltransferase 1)
- TOR1AIP2 (torsin 1A interacting protein 2)
- PDZK1IP1 (PDZK1 interacting protein 1)
- CUL2 (cullin 2)
- PBX2 (PBX homeobox 2)
- FBXO44 (F-box protein 44)
- SHKBP1 (SH3KBP1 binding protein 1)
- DIS3L2 (DIS3 like 3'-5' exoribonuclease 2)
- COPS7A (COP9 signalosome subunit 7A)
- SMPD3 (sphingomyelin phosphodiesterase 3)
- COPS3 (COP9 signalosome subunit 3)
- BTBD1 (BTB domain containing 1)
- CDH10 (cadherin 10)
- TSG101 (tumor susceptibility 101)
- FBXO17 (F-box protein 17)
- COPS6 (COP9 signalosome subunit 6)
- CUL1 (cullin 1)
- UCHL3 (ubiquitin C-terminal hydrolase L3)
- DLEU1 (deleted in lymphocytic leukemia 1)
- KLHL22 (kelch like family member 22)
- CCDC106 (coiled-coil domain containing 106)
- SNRPG (small nuclear ribonucleoprotein polypeptide G)
- CASP6 (caspase 6)
- KLHL18 (kelch like family member 18)
- CDKN2C (cyclin dependent kinase inhibitor 2C)
- LRRC14 (leucine rich repeat containing 14)
- BTBD2 (BTB domain containing 2)
- CUL3 (cullin 3)
- LRR1 (leucine rich repeat protein 1)
- LAMA4 (laminin subunit alpha 4)
- FAU (FAU ubiquitin like and ribosomal protein S30 fusion)
- CKS1B (CDC28 protein kinase regulatory subunit 1B)
- RPL15 (ribosomal protein L15)
- RAE1 (ribonucleic acid export 1)
- COPS5 (COP9 signalosome subunit 5)
- MAP7D1 (MAP7 domain containing 1)
- CHRNB1 (cholinergic receptor nicotinic beta 1 subunit)
- S100A10 (S100 calcium binding protein A10)
- PSMD11 (proteasome 26S subunit, non-ATPase 11)
- KCTD3 (potassium channel tetramerization domain containing 3)
- MCC (MCC regulator of Wnt signaling pathway)
- FBXO7 (F-box protein 7)
- ZYG11B (zyg-11 family member B, cell cycle regulator)
- ELOC (elongin C)
- CASP3 (caspase 3)
- COPS4 (COP9 signalosome subunit 4)
- ZEB2 (zinc finger E-box binding homeobox 2)
- COX17 (cytochrome c oxidase copper chaperone COX17)
- DCAF4 (DDB1 and CUL4 associated factor 4)
- KLHL42 (kelch like family member 42)
- PRKRA (protein activator of interferon induced protein kinase EIF2AK2)
- FBXW9 (F-box and WD repeat domain containing 9)
- MNAT1 (MNAT1 component of CDK activating kinase)
- SERPINA5 (serpin family A member 5)
- CRELD1 (CRELD disulfide isomerase 1)
- NEDD8 (NEDD8 ubiquitin like modifier)
- DCAF11 (DDB1 and CUL4 associated factor 11)
- ORAI2 (ORAI calcium release-activated calcium modulator 2)
- CRIPTO (cripto, EGF-CFC family member)
- DTL (denticleless E3 ubiquitin protein ligase adapter)
- KLHL20 (kelch like family member 20)
- RPA2 (replication protein A2)
- KLHL9 (kelch like family member 9)
- MYCBP (MYC binding protein)
- ERCC8 (ERCC excision repair 8, CSA ubiquitin ligase complex subunit)
- PTEN (phosphatase and tensin homolog)
- BTBD9 (BTB domain containing 9)
- WIPI2 (WD repeat domain, phosphoinositide interacting 2)
- FBXO11 (F-box protein 11)
- PHYHIP (phytanoyl-CoA 2-hydroxylase interacting protein)
